# induction of negative chemotaxis

Organism: Macaca mulatta
Source: Gene Ontology annotations
Aspect: biological process
Evidence codes: IEA electronic annotation

Any process that initiates the directed movement of a motile cell or organism towards a lower concentration in a concentration gradient of a specific chemical.

Genes annotated directly (1):
- SLIT2 (slit guidance ligand 2): involved in, IEA

Identifier: GO:0050929
Parent terms: is a positive regulation of negative chemotaxis
